# Myoclonic Seizures

Organism: Homo sapiens
Source: Enrichr library DisGeNET
Set type: genes associated with a disease
Resource: https://www.disgenet.org

Genes (155):
BCHE, MT-TP, CDKL5, CHD2, CHRNB4, CNNM2, MFSD8, DRD2, REST, LEP, OPRK1, FOXG1, MT-TF, HCN1, CPLX1, MT-TL1, GABRA1, SLC8A1, MT-TS1, DRD1, AP3D1, APOE, MIB1, SLC6A2, PDX1,
ASAH1, SIGMAR1, BTD, PIGM, CYP11A1, SLC25A15, SCN1B, NGF, KCNJ11, MT-TI, MT-TQ, ALDH7A1, PLAGL1, CHRM1, SLC8A3, GBA1, CNR1, CHRNA5, KCNA2, CAT, PDYN, PTGS2, CHRNA4, NGFR, TRAPPC9,
SCN1A, ALAD, SLC2A1, TSC1, RBFOX1, FAAH, SSTR2, PRKCD, NHLRC1, CLU, ACAT1, NOS1, ACHE, MT-TK, SLC1A1, KCNQ2, MT3, IDH2, TBC1D24, OXT, NRP2, SLC12A5, NR4A2, BDNF, ATP7A,
AFG3L2, FOS, CCK, IL1B, ARX, HTR1B, GLB1, GAD2, CHRNA3, ABCC8, BUB1B, GNB3, CHAT, STXBP1, HYMAI, TRH, FGF2, IL6, SLC17A7, SST, ABAT, CRH, ALPL, SYN2, BRAT1,
PAM, EPM2A, INS, GCK, GRIK1, PIGA, MECP2, MBOAT7, NOS2, APEX1, AGT, TCF4, KCTD7, GABRA5, SCN2A, MT-TH, PRICKLE1, OPRM1, ALDH5A1, POLG, SCN9A, IFNB1, LETM1, PRDM8, TSC2,
KIF5A, PCDH19, DRD3, PLPPR1, HTR1A, IMPA1, GHRL, MPDZ, CHRNA7, MT-TS2, POMC, STAT3, ABCB1, SOD2, ADORA2A, ADRA1B, NDE1, GABRG2, SLC6A1, SLC25A22, ABCC2, MT-ND5, SLC30A1, PNKP, SIK1,
PVALB, IER3IP1, GAMT, GRN, NPY
